PIH1D1
Homo sapiens, Enrichr library BioPlex 2017

Set type: proteins that physically interact with the named protein or belong to its complex
Resource: http://bioplex.hms.harvard.edu/

Genes (34):
RUVBL2 LRCH3 DNAAF10 POLR1A PPP1CC ASB7 GPN3 POLR2M POLR2D POLR3A POLR3D POLR2A POLR2L RPAP2 PPP1CA POLR2E POLR2G RPAP3 UXT POLR2J POLR2C PDRG1 POLR3K KMT2A GPN1
SUPT6H URI1 POLR2I RUVBL1 POLR3B POLR3E POLR2B DOCK7 DCAF6
